Organism: Homo sapiens
Source: Enrichr library Rare Diseases AutoRIF ARCHS4 Predictions
Set type: genes associated with a disease
Resource: https://amp.pharm.mssm.edu/geneshot/

Genes (200):
BCL3, NFKB1, SEPTIN9, FURIN, TNFRSF1B, CFB, LRP10, MAFB, UNC93B1, ATG2A, CHGB, MYO9B, EHD1, MAP2K3, USF2, STX11, PLEKHM2, SCG5, IGF2R, MARK2, AP5B1, USP12, CLCN7, ZDHHC5, SGPP2,
STK40, ADORA2A, CTSA, INS, SCGN, GCH1, GRN, CEBPB, CTSZ, HEPACAM2, SLC30A8, KLF13, ABCC8, MAPK13, TNFRSF14, PRKCD, DNM2, SLC7A2, SOCS1, TNFAIP2, GRK2, RAP1GAP2, CHMP4B, HELZ2, APOL2,
ARAP1, CD68, TAP1, TRIM25, BTG2, ELF4, IRAK2, PACSIN2, PIK3R5, NFKB2, MAP3K11, PPP6R1, ZSWIM8, EMILIN2, ANXA11, ADA2, SLC38A10, RASSF5, ABCD1, NUCB1, IFIH1, PARP10, SURF4, TPCN1, LAMP1,
PARM1, PFKFB3, ISY1-RAB43, G6PC2, MGAT1, NAGLU, PDX1, TMEM37, QPCT, ZNF592, ANAPC2, ESRRA, PGAP6, TMEM176B, SLC43A2, VASP, STIM1, NAPA, TMEM63B, RAB35, ARHGEF10L, CPE, IL10RA, LILRB2, CCR5,
HLA-A, KCNK16, CSRNP1, PCSK1, OGFR, UPF1, AMPD3, ARHGEF11, TMBIM1, GNAS, ERO1B, TNIP1, ATP2A3, TCIRG1, GAK, DHX58, TSPAN33, PTPRN, PFKFB2, HADH, TXNDC11, NINJ1, SIRPA, UCN3, CASR,
GRINA, EHBP1L1, SSTR3, MLXIPL, TICAM1, MAN1A1, TMEM176A, MOGS, STXBP2, MOB3C, RBP4, TRAF1, PIM3, A1CF, IER3, TGOLN2, GAA, SUSD6, RXRA, ZNF710, MINK1, SERPINA1, MAFA, STAT6, PARVB,
ICAM1, SLC7A8, TPP1, TMED6, KCNQ1, TMEM127, ACSL1, SLC66A2, ZNF865, ELAPOR1, DOT1L, PILRA, CTDSP1, INS-IGF2, MAN2B1, SSR4, TEP1, RNF19B, TOM1, FOSL2, KDM6B, FXYD2, KHNYN, SRC, SDF4,
C2, PCNX3, IFNGR2, MAFG, ELL, RPS6KA3, ILRUN, RELB, SBNO2, KIAA2013, WDTC1, GRAMD1A, AGFG2, SLC15A3, AGPAT3, WDR81, FBRS, SQOR, MAPKAPK2, MLLT6, CIC, ZC3H12A, TYK2, RAPGEF1, FCGRT

Gene list: Insulinoma
